Organism: Homo sapiens
Source: Harmonizome dataset DisGeNET Gene-Disease Associations
Set type: disease
Association: gene-disease associations curated from genetic association studies
Measurement: genetic association by data aggregation from genome-wide association and other genetic association studies

Genes (18):
AIP, AP2S1, CAPG, CCL2, CD46, CELA3B, CFTR, CTRC, EPHB2, ERBB2, GCH1, GPIHBP1, LPL, MAPK1, PRSS1, SLC5A2, SPINK1, TIGAR

Gene list: Acute Recurrent Pancreatitis
Link: https://www.disgenet.org/browser/0/1/0/C0267937
